Relations of Homo sapiens JPH2 in curated interaction databases, through Pathway Commons

JPH2 interacts with ATF2 (BIND) [PMID 15546613]; CAV3 (BioGRID/HPRD) [PMID 15541368]; CNOT10 (IntAct/BioGRID) [PMID 30021884]; CREBBP (BIND) [PMID 15616580]; E2F1 (BIND) [PMID 10766737, 11799067]; E2F2 (BIND) [PMID 10766737]; E2F3 (BIND) [PMID 10766737]; E2F4 (BIND) [PMID 10766737, 11799067, 15525513, 15782160]; ELP3 (BIND) [PMID 15616580]; EMX2 (IntAct/BioGRID) [PMID 30021884]; ERBB2 (BIND) [PMID 15380516]; H2AC14 (IntAct/BioGRID) [PMID 30021884]; H2BC13 (IntAct/BioGRID) [PMID 30021884]; H2BC15 (IntAct/BioGRID) [PMID 30021884]; H2BC20P (IntAct/BioGRID) [PMID 30021884]; H2BC21 (IntAct/BioGRID) [PMID 30021884]; H2BC5 (IntAct/BioGRID) [PMID 30021884]; H2BC9 (IntAct/BioGRID) [PMID 30021884]; H3-3A (BIND) [PMID 15616580]; H3-3B (BIND) [PMID 15616580]; H3-4 (IntAct/BioGRID) [PMID 30021884]; H4C1 (IntAct/BioGRID) [PMID 30021884]; H4C11 (IntAct/BioGRID) [PMID 30021884]; H4C12 (IntAct/BioGRID) [PMID 30021884]; H4C13 (IntAct/BioGRID) [PMID 30021884].
JPH2 interacts with H4C14 (IntAct/BioGRID) [PMID 30021884]; H4C15 (IntAct/BioGRID) [PMID 30021884]; H4C16 (IntAct/BioGRID) [PMID 30021884]; H4C2 (IntAct/BioGRID) [PMID 30021884]; H4C3 (IntAct/BioGRID) [PMID 30021884]; H4C4 (IntAct/BioGRID) [PMID 30021884]; H4C5 (IntAct/BioGRID) [PMID 30021884]; H4C6 (IntAct/BioGRID) [PMID 30021884]; H4C8 (IntAct/BioGRID) [PMID 30021884]; H4C9 (IntAct/BioGRID) [PMID 30021884]; HMGA1 (IntAct/BioGRID) [PMID 30021884]; HNRNPH1 (BioGRID) [PMID 26760575]; HRAS (BioGRID) [PMID 30639242]; IFI35 (BIND) [PMID 15380516]; JUN (BIND) [PMID 15546613]; MTCL2 (IntAct/BioGRID) [PMID 30021884]; NPM1 (IntAct/BioGRID) [PMID 30021884]; PASK (IntAct) [PMID 21418524]; POLR2A (BIND) [PMID 15899964]; RARA (BioGRID) [PMID 30021884]; RBL2 (BIND) [PMID 10766737, 15525513]; SMARCA4 (BIND) [PMID 15616580]; SOX2 (BioGRID) [PMID 34732716]; TAF1 (BIND) [PMID 15899964]; TMTC1 (IntAct/BioGRID) [PMID 30021884].